# positive regulation of protein localization to nucleus

Organism: Sus scrofa
Source: Gene Ontology annotations
Aspect: biological process
Evidence codes: IEA electronic annotation; IGI genetic interaction; ISS sequence or structural similarity

Any process that activates or increases the frequency, rate or extent of protein localization to nucleus.

Genes annotated directly (2):
- EDN1 (endothelin 1): involved in, IEA; ISS
- ROCK2 (Rho associated coiled-coil containing protein kinase 2): involved in, IGI with UniProtKB:I3LFH3 (occurs in aortic valve; has input SOX9; part of cellular response to transforming growth factor beta stimulus) PMID:26634652

Genes annotated directly: involved in, IEA (21):
- CARD10 (caspase recruitment domain family member 10)
- CDK1 (cyclin dependent kinase 1)
- CREBBP (CREB binding protein)
- DTX3L (deltex E3 ubiquitin ligase 3L)
- F2 (coagulation factor II, thrombin)
- FERMT2 (FERM domain containing kindlin 2)
- INS (insulin)
- JAK1 (Janus kinase 1)
- LAMTOR5 (late endosomal/lysosomal adaptor, MAPK and MTOR activator 5)
- LIMK2 (LIM domain kinase 2)
- NGFR (nerve growth factor receptor)
- PARP9 (poly(ADP-ribose) polymerase family member 9)
- PPP3CB (protein phosphatase 3 catalytic subunit beta)
- SESN2 (sestrin 2)
- TCF7L2 (transcription factor 7 like 2)
- TESK1 (testis associated actin remodelling kinase 1)
- TFRC (transferrin receptor)
- TGFB1 (transforming growth factor beta 1)
- TYK2 (tyrosine kinase 2)
- WWTR1 (WW domain containing transcription regulator 1)
- YAP1 (Yes1 associated transcriptional regulator)

Further genes annotated to more specific terms (23):
- BAG3 (BAG cochaperone 3)
- CDH1 (cadherin 1)
- CHP2 (calcineurin like EF-hand protein 2)
- DMAP1 (DNA methyltransferase 1 associated protein 1)
- EP300 (E1A binding protein p300)
- FAM170A (family with sequence similarity 170 member A)
- HCLS1 (hematopoietic cell-specific Lyn substrate 1)
- HDAC3 (histone deacetylase 3)
- HYAL2 (hyaluronidase 2)
- IPO5 (importin 5)
- JUP (junction plakoglobin)
- LARP7 (La ribonucleoprotein 7, transcriptional regulator)
- LEP (leptin)
- MAVS (mitochondrial antiviral signaling protein)
- PIK3R1 (phosphoinositide-3-kinase regulatory subunit 1)
- PIK3R2 (phosphoinositide-3-kinase regulatory subunit 2)
- PTPN22 (protein tyrosine phosphatase non-receptor type 22)
- RAN (RAN, member RAS oncogene family)
- TARDBP (TAR DNA binding protein)
- TERT (telomerase reverse transcriptase)
- TRIM28 (tripartite motif containing 28)
- UBR5 (ubiquitin protein ligase E3 component n-recognin 5)
- ZPR1 (ZPR1 zinc finger)

Identifier: GO:1900182
Synonyms: activation of protein localization in nucleus; positive regulation of protein localisation to nucleus; positive regulation of protein localization in cell nucleus; positive regulation of protein localization in nucleus; up regulation of protein localisation to nucleus; up regulation of protein localization in cell nucleus
Parent terms: is a regulation of protein localization to nucleus; is a positive regulation of protein localization
Regulates: positively regulates protein localization to nucleus
Child terms with annotated genes: positive regulation of protein import into nucleus (22); positive regulation of protein localization to nucleolus (1); positive regulation of protein localization to Cajal body (1)
